Disease: Renoprival Hypertension
Species: Rattus norvegicus
Database: Rat Genome Database disease ontology annotations
Identifier: DOID:9003106
Parent terms: is a renal hypertension
Evidence codes: IMP mutant phenotype

Genes annotated directly (1):
- Cat (catalase): IMP PMID:22733796
